Gene group: Carbon-sulfur hydrolases (C-SHYD)
Species: Drosophila melanogaster
Database: FlyBase gene groups
Identifier: FBgg0001794
Parent terms: subgroup of Hydrolases (HYD)

Members (1):
- Ahcy (Adenosylhomocysteinase)
